Gene list: ssociated
Species: Homo sapiens
Database: Harmonizome dataset GeneRIF Biological Term Annotations
Set type: biological term
Association: gene-biological term associations from literature-supported statements describing functions of genes
Measurement: association by literature curation

Genes (7):
SPTBN5, RAVER2, TPH2, VCAM1, VEGFA, SLC6A4, CLEC16A
